# substance P catabolic process

Organism: Mus musculus
Source: Gene Ontology annotations
Aspect: biological process
Evidence codes: IEA electronic annotation; ISO sequence orthology; ISS sequence or structural similarity

The chemical reactions and pathways resulting in the breakdown of the neuropeptide substance P.

Genes annotated directly (3):
- Ece1 (endothelin converting enzyme 1): involved in, IEA; ISO
- Ace (angiotensin I converting enzyme): involved in, ISS; IEA; ISO
- Mme (membrane metallo endopeptidase): involved in, ISS; IEA; ISO

Identifier: GO:0010814
Parent terms: is a neuropeptide catabolic process
